Flexion contracture (part 2 of 2)
Homo sapiens, Human Phenotype Ontology gene annotations

A flexion contracture is a bent (flexed) joint that cannot be straightened actively or passively. It is thus a chronic loss of joint motion due to structural changes in muscle, tendons, ligaments, or skin that prevents normal movement of joints.

Identifier: HP:0001371
Synonyms: Flexed joint that cannot be straightened; Flexion contractures; Flexion contractures of joints
Parent terms: is a Joint contracture
Child terms with annotated genes: Congenital contracture (165); Multiple joint contractures (76); Decreased cervical spine flexion due to contractures of posterior cervical muscles (7); Contractures of the large joints (5); Progressive flexion contractures (7); Flexion contracture of digit (354); Jaw contracture (1)
Further genes annotated only to more specific terms: 373

Genes with this phenotype in their diseases, continued:
- LARGE1: muscular dystrophy-dystroglycanopathy (congenital with brain and eye anomalies), type A6 (OMIM:613154)
- LEMD3: Buschke-Ollendorff syndrome (OMIM:166700)
- LGI4: arthrogryposis multiplex congenita 1, neurogenic, with myelin defect (OMIM:617468)
- LIFR: Stüve-Wiedemann syndrome (ORPHA:3206, frequent)
- LMNA: mandibuloacral dysplasia with type A lipodystrophy (OMIM:248370); Congenital muscular dystrophy due to LMNA mutation (ORPHA:157973, frequent); Mandibuloacral dysplasia with type A lipodystrophy (ORPHA:90153, occasional)
- LMNB1: Adult-onset autosomal dominant leukodystrophy (ORPHA:99027, occasional)
- LMOD3: Typical nemaline myopathy (ORPHA:171436, occasional); Severe congenital nemaline myopathy (ORPHA:171430, frequent); nemaline myopathy 10 (OMIM:616165)
- LMX1B: Nail-patella syndrome (ORPHA:2614, frequent)
- LONP1 (lon peptidase 1, mitochondrial): Pyruvate dehydrogenase E1-alpha deficiency (ORPHA:79243, occasional)
- LPIN2: Majeed syndrome (OMIM:609628); Majeed syndrome (ORPHA:77297, occasional)
- LSS: Alopecia-intellectual disability syndrome (ORPHA:2850, occasional)
- LTBP4: Duchenne muscular dystrophy (ORPHA:98896, very frequent)
- MAGEL2: Schaaf-Yang syndrome (ORPHA:398069, very frequent); Schaaf-Yang syndrome (OMIM:615547)
- MAN1B1: Rafiq syndrome (OMIM:614202, 1/12)
- MAP3K20 (mitogen-activated protein kinase kinase kinase 20): Congenital fiber-type disproportion myopathy (ORPHA:2020, frequent)
- MECP2: X-linked intellectual disability-psychosis-macroorchidism syndrome (OMIM:300055, 1/1)
- MED12: intellectual developmental disorder, X-linked, syndromic, Lujan-Fryns type (OMIM:309520)
- MEG3: Kagami-Ogata syndrome due to paternal uniparental disomy of chromosome 14 (ORPHA:96334, frequent); Kagami-Ogata syndrome due to maternal 14q32.2 microdeletion (ORPHA:254528, frequent)
- MFN2: Autosomal dominant Charcot-Marie-Tooth disease type 2A2 (ORPHA:99947, occasional); Charcot-Marie-Tooth disease type 2A2 (OMIM:609260)
- MLH1: Lynch syndrome (ORPHA:144, occasional)
- MLXIPL: Williams-Beuren syndrome (OMIM:194050, frequent)
- MMP1: Autosomal recessive generalized dystrophic epidermolysis bullosa, severe form (ORPHA:79408, very frequent)
- MPDU1: MPDU1-congenital disorder of glycosylation (OMIM:609180)
- MSH2: Lynch syndrome (ORPHA:144, occasional)
- MSH6: Lynch syndrome (ORPHA:144, occasional)
- MTM1: X-linked myotubular myopathy (OMIM:310400)
- MTMR14: autosomal dominant centronuclear myopathy (OMIM:160150)
- MTX2: mandibuloacral dysplasia progeroid syndrome (OMIM:619127, 4/7)
- MUTYH: Familial colorectal cancer Type X (ORPHA:440437, occasional)
- MYBPC1: myopathy, congenital, with tremor (OMIM:618524, 7/7); lethal congenital contracture syndrome 4 (OMIM:614915)
- MYH3: contractures, pterygia, and variable skeletal fusions syndrome 1B (OMIM:618469, 10/10)
- MYL1: congenital myopathy with reduced type 2 muscle fibers (OMIM:618414)
- MYL2: Congenital fiber-type disproportion myopathy (ORPHA:2020, frequent)
- MYMK: Carey-Fineman-Ziter syndrome 1 (OMIM:254940)
- MYO18B: Klippel-Feil anomaly-myopathy-facial dysmorphism syndrome (OMIM:616549)
- MYPN: Childhood-onset nemaline myopathy (ORPHA:171439, occasional)
- NACC1: Severe neurodevelopmental disorder with feeding difficulties-stereotypic hand movement-bilateral cataract (ORPHA:500545, occasional)
- NALCN: Congenital limbs-face contractures-hypotonia-developmental delay syndrome (ORPHA:562528, frequent)
- NARS1: neurodevelopmental disorder with microcephaly, impaired language, and gait abnormalities (OMIM:619091, 1/22)
- NDUFAF4: mitochondrial complex I deficiency, nuclear type 15 (OMIM:618237)
- NEB: Typical nemaline myopathy (ORPHA:171436, occasional); Intermediate nemaline myopathy (ORPHA:171433, frequent); Severe congenital nemaline myopathy (ORPHA:171430, frequent); 2 more
- NEFL: Charcot-Marie-Tooth disease type 2E (OMIM:607684)
- NKX3-2: spondylo-megaepiphyseal-metaphyseal dysplasia (OMIM:613330)
- NODAL: Midline interhemispheric variant of holoprosencephaly (ORPHA:93926, occasional); Lobar holoprosencephaly (ORPHA:93924, very rare); Alobar holoprosencephaly (ORPHA:93925, occasional); 1 more
- NPAT: Familial colorectal cancer Type X (ORPHA:440437, occasional)
- NPPA (natriuretic peptide A): Isolated atrial standstill (ORPHA:1344, occasional)
- NSD1: Sotos syndrome (ORPHA:821, occasional)
- NSDHL: CHILD syndrome (OMIM:308050, occasional)
- NSRP1: neurodevelopmental disorder with spasticity, seizures, and brain abnormalities (OMIM:620001, 2/6)
- NT5C2: hereditary spastic paraplegia 45 (OMIM:613162)
- ORC1: Meier-Gorlin syndrome 1 (OMIM:224690)
- OTUD6B: intellectual developmental disorder with dysmorphic facies, seizures, and distal limb anomalies (OMIM:617452)
- PDHA1 (pyruvate dehydrogenase E1 subunit alpha 1): Pyruvate dehydrogenase E1-alpha deficiency (ORPHA:79243, occasional)
- PEX7: rhizomelic chondrodysplasia punctata type 1 (OMIM:215100)
- PHACTR1: developmental and epileptic encephalopathy, 70 (OMIM:618298, 1/1)
- PI4KA: Bilateral perisylvian polymicrogyria (ORPHA:98889, frequent)
- PIEZO2: arthrogryposis, distal, with impaired proprioception and touch (OMIM:617146)
- PIGA: NEURODEVELOPMENTAL DISORDER WITH EPILEPSY AND HEMOCHROMATOSIS (OMIM:301072, 2/6); multiple congenital anomalies-hypotonia-seizures syndrome 2 (OMIM:300868, 7/7)
- PIGP (phosphatidylinositol glycan anchor biosynthesis class P): developmental and epileptic encephalopathy, 55 (OMIM:617599)
- PIK3CA: Lynch syndrome (ORPHA:144, occasional)
- PLA2G6: PLA2G6-related neurodegeneration, infantile-onset (ORPHA:35069, occasional)
- PLCH1: Alobar holoprosencephaly (ORPHA:93925, occasional)
- PLEC: Epidermolysis bullosa simplex with pyloric atresia (ORPHA:158684, occasional); epidermolysis bullosa simplex 5C, with pyloric atresia (OMIM:612138); autosomal recessive limb-girdle muscular dystrophy type 2Q (OMIM:613723)
- PLOD2: Bruck syndrome 2 (OMIM:609220)
- PLP1: hereditary spastic paraplegia 2 (OMIM:312920)
- PMM2: PMM2-congenital disorder of glycosylation (OMIM:212065)
- PMS1: Lynch syndrome (ORPHA:144, occasional)
- PMS2: Lynch syndrome (ORPHA:144, occasional)
- POLD1: Familial colorectal cancer Type X (ORPHA:440437, occasional)
- POLE: Familial colorectal cancer Type X (ORPHA:440437, occasional)
- POLR3A: Wiedemann-Rautenstrauch syndrome (OMIM:264090, occasional)
- POMK: muscular dystrophy-dystroglycanopathy (congenital with brain and eye anomalies), type a, 12 (OMIM:615249)
- POMT1 (protein O-mannosyltransferase 1): autosomal recessive limb-girdle muscular dystrophy type 2K (OMIM:609308); muscular dystrophy-dystroglycanopathy (congenital with impaired intellectual development), type B, 1 (OMIM:613155)
- POMT2: muscular dystrophy-dystroglycanopathy (congenital with impaired intellectual development), type B, 2 (OMIM:613156)
- POP1: anauxetic dysplasia 2 (OMIM:617396)
- POR (cytochrome p450 oxidoreductase): Congenital adrenal hyperplasia due to cytochrome P450 oxidoreductase deficiency (ORPHA:95699, occasional); Antley-Bixler syndrome without genital anomalies or disordered steroidogenesis (OMIM:207410)
- PPP1R21: neurodevelopmental disorder with hypotonia, facial dysmorphism, and brain abnormalities (OMIM:619383, 1/3)
- PPT1 (palmitoyl-protein thioesterase 1): neuronal ceroid lipofuscinosis 1 (OMIM:256730)
- PSMB4: proteasome-associated autoinflammatory syndrome 3 (OMIM:617591)
- PSMB8: proteasome-associated autoinflammatory syndrome 1 (OMIM:256040, 12/12)
- PSMG2: proteasome-associated autoinflammatory syndrome 4 (OMIM:619183, 1/1)
- PTCH1 (patched 1): Midline interhemispheric variant of holoprosencephaly (ORPHA:93926, occasional); Lobar holoprosencephaly (ORPHA:93924, very rare); Alobar holoprosencephaly (ORPHA:93925, occasional); 1 more
- PTF1A: permanent neonatal diabetes mellitus-pancreatic and cerebellar agenesis syndrome (OMIM:609069, 1/1)
- PTPN2: Rheumatoid factor-negative polyarticular juvenile idiopathic arthritis (ORPHA:85408, occasional)
- PTPN22: Rheumatoid factor-negative polyarticular juvenile idiopathic arthritis (ORPHA:85408, occasional)
- PYCR1: PYCR1-related de Barsy syndrome (OMIM:614438, 1/1)
- PYCR2: PYCR2-related microcephaly-progressive leukoencephalopathy (ORPHA:481152, occasional)
- RAB18: Warburg micro syndrome 3 (OMIM:614222)
- RAB3GAP2: Warburg micro syndrome 2 (OMIM:614225)
- RAPSN: fetal akinesia deformation sequence 2 (OMIM:618388, 2/2)
- RIPK4: Bartsocas-Papas syndrome 1 (OMIM:263650, 3/3)
- RNF13: developmental and epileptic encephalopathy, 73 (OMIM:618379, 3/3); RNF13-related severe early-onset epileptic encephalopathy (ORPHA:544503, frequent)
- RNU4ATAC: microcephalic osteodysplastic primordial dwarfism type I (OMIM:210710)
- RNU6ATAC: Mendez-Johnson immunoneurologic syndrome (OMIM:621585, 1/1)
- RPS20: Familial colorectal cancer Type X (ORPHA:440437, occasional)
- RTL1: Kagami-Ogata syndrome due to paternal uniparental disomy of chromosome 14 (ORPHA:96334, frequent); Kagami-Ogata syndrome due to maternal 14q32.2 microdeletion (ORPHA:254528, frequent)
- RTTN: microcephalic primordial dwarfism due to RTTN deficiency (OMIM:614833, 2/6)
- RYR1: Congenital multicore myopathy with external ophthalmoplegia (ORPHA:98905, occasional)
- SAMHD1: Aicardi-Goutieres syndrome 5 (OMIM:612952)
- SCN4A: Hyperkalemic periodic paralysis (ORPHA:682, occasional); congenital myopathy 22B (OMIM:620369, 1/10)
- SCN5A (sodium voltage-gated channel alpha subunit 5): Isolated atrial standstill (ORPHA:1344, occasional)
- SCYL2: Neurogenic arthrogryposis multiplex congenita (ORPHA:1143, obligate)
- SDHA (succinate dehydrogenase complex flavoprotein subunit A): mitochondrial complex II deficiency, nuclear type 1 (OMIM:252011)
- SDHB: mitochondrial complex 2 deficiency, nuclear type 4 (OMIM:619224, 1/1)
- SEC31A: neurodevelopmental disorder with spastic quadriplegia, optic atrophy, seizures, and structural brain anomalies (OMIM:618651, 2/2)
- SELENON (selenoprotein N): Congenital fiber-type disproportion myopathy (ORPHA:2020, frequent); rigid spine muscular dystrophy 1 (OMIM:602771)
- SEMA4A: Familial colorectal cancer Type X (ORPHA:440437, occasional)
- SGCA: autosomal recessive limb-girdle muscular dystrophy type 2D (OMIM:608099)
- SGCG: autosomal recessive limb-girdle muscular dystrophy type 2C (OMIM:253700)
- SHH: Midline interhemispheric variant of holoprosencephaly (ORPHA:93926, occasional); Lobar holoprosencephaly (ORPHA:93924, very rare); Alobar holoprosencephaly (ORPHA:93925, occasional); 1 more
- SHPK: Isolated sedoheptulokinase deficiency (ORPHA:440713, obligate)
- SIL1: Marinesco-Sjogren syndrome (OMIM:248800)
- SIX3: Midline interhemispheric variant of holoprosencephaly (ORPHA:93926, occasional); Lobar holoprosencephaly (ORPHA:93924, very rare); Alobar holoprosencephaly (ORPHA:93925, occasional); 1 more
- SLC12A6: agenesis of the corpus callosum with peripheral neuropathy (OMIM:218000)
- SLC16A2: Allan-Herndon-Dudley syndrome (ORPHA:59, occasional); Allan-Herndon-Dudley syndrome (OMIM:300523)
- SLC1A2: developmental and epileptic encephalopathy, 41 (OMIM:617105)
- SLC25A19: Amish lethal microcephaly (OMIM:607196)
- SLC25A46: neuropathy, hereditary motor and sensory, type 6B (OMIM:616505)
- SLC26A2: Multiple epiphyseal dysplasia type 4 (ORPHA:93307, frequent)
- SLC2A10: arterial tortuosity syndrome (OMIM:208050)
- SLC39A13: SLC39A13-related spondylodysplastic Ehlers-Danlos syndrome (ORPHA:157965, occasional)
- SLC6A9: atypical glycine encephalopathy (OMIM:617301)
- SLC9A6: Christianson syndrome (OMIM:300243)
- SLURP1: Mal de Meleda (ORPHA:87503, frequent)
- SMARCA2: blepharophimosis-impaired intellectual development syndrome (OMIM:619293, 6/14)
- SMC1A (structural maintenance of chromosomes 1A): Semilobar holoprosencephaly (ORPHA:220386, occasional)
- SNAPIN: neurodevelopmental disorder with structural brain abnormalities and craniofacial abnormalities (OMIM:621393, 4/6)
- SON: ZTTK syndrome (OMIM:617140, 2/20)
- SPART: Troyer syndrome (OMIM:275900)
- SRPX2: Bilateral perisylvian polymicrogyria (ORPHA:98889, frequent)
- STAC3: Bailey-Bloch congenital myopathy (OMIM:255995)
- STAG2: Alobar holoprosencephaly (ORPHA:93925, occasional); Semilobar holoprosencephaly (ORPHA:220386, occasional)
- STAT4: Rheumatoid factor-negative polyarticular juvenile idiopathic arthritis (ORPHA:85408, occasional)
- STIL: Midline interhemispheric variant of holoprosencephaly (ORPHA:93926, occasional); Lobar holoprosencephaly (ORPHA:93924, very rare); Alobar holoprosencephaly (ORPHA:93925, occasional); 1 more
- STIM1: myopathy, tubular aggregate, 1 (OMIM:160565, occasional)
- SUCLG1 (succinate-CoA ligase GDP/ADP-forming subunit alpha): Fatal infantile lactic acidosis with methylmalonic aciduria (ORPHA:17, occasional)
- SYNE1: arthrogryposis multiplex congenita 3, myogenic type (OMIM:618484)
- TAF4 (TATA-box binding protein associated factor 4): intellectual developmental disorder, autosomal dominant 73 (OMIM:620450, 1/1)
- TAPT1: complex lethal osteochondrodysplasia (OMIM:616897)
- TBC1D20: Warburg micro syndrome 4 (OMIM:615663, 2/7)
- TGFBR2: Lynch syndrome (ORPHA:144, occasional)
- TGIF1: Midline interhemispheric variant of holoprosencephaly (ORPHA:93926, occasional); Lobar holoprosencephaly (ORPHA:93924, very rare); Alobar holoprosencephaly (ORPHA:93925, occasional); 1 more
- TGM1: autosomal recessive congenital ichthyosis 1 (OMIM:242300, occasional)
- TMEM107: Meckel syndrome 13 (OMIM:617562)
- TMEM63B: developmental and epileptic encephalopathy 118 (OMIM:621250, 1/1)
- TMEM70: TMEM70-related mitochondrial encephalo-cardio-myopathy (ORPHA:1194, frequent)
- TOP2B: B-cell immunodeficiency, distal limb anomalies, and urogenital malformations (OMIM:609296, 1/1)
- TOR1A: arthrogryposis multiplex congenita 5 (OMIM:618947, 2/2)
- TPM2: Typical nemaline myopathy (ORPHA:171436, occasional); Congenital fiber-type disproportion myopathy (ORPHA:2020, frequent); Childhood-onset nemaline myopathy (ORPHA:171439, occasional)
- TPM3: Intermediate nemaline myopathy (ORPHA:171433, frequent); Congenital fiber-type disproportion myopathy (ORPHA:2020, frequent); Childhood-onset nemaline myopathy (ORPHA:171439, occasional); 1 more
- TRAK1: developmental and epileptic encephalopathy, 68 (OMIM:618201, very rare)
- TRIP4: spinal muscular atrophy with congenital bone fractures 1 (OMIM:616866)
- TRPV3: Olmsted syndrome 1 (OMIM:614594)
- TRPV4: metatropic dysplasia (OMIM:156530, 2/2); parastremmatic dwarfism (OMIM:168400, 3/3)
- UBA1: infantile-onset X-linked spinal muscular atrophy (OMIM:301830)
- UCHL1: early-onset progressive neurodegeneration-blindness-ataxia-spasticity syndrome (OMIM:615491)
- USP7: Hao-Fountain syndrome due to 16p13.2 microdeletion (ORPHA:500055, occasional)
- VAMP1: myasthenic syndrome, congenital, 25, presynaptic (OMIM:618323)
- VMA21: X-linked myopathy with excessive autophagy (OMIM:310440, occasional)
- VPS11: leukodystrophy, hypomyelinating, 12 (OMIM:616683, 20/20)
- VPS33A: mucopolysaccharidosis-plus syndrome (OMIM:617303, 18/18); Mucopolysaccharidosis-like syndrome with congenital heart defects and hematopoietic disorders (ORPHA:505248, very frequent)
- VPS53: pontocerebellar hypoplasia type 2E (OMIM:615851)
- VWA1: neuronopathy, distal hereditary motor, autosomal recessive 7 (OMIM:619216, 9/17)
- WDR4: microcephaly, growth deficiency, seizures, and brain malformations (OMIM:618346, 2/2)
- ZBTB20: Primrose syndrome (OMIM:259050, 5/7); Intellectual disability-cataracts-calcified pinnae-myopathy syndrome (ORPHA:3042, very frequent)
- ZC4H2: Wieacker-Wolff syndrome, female-restricted (OMIM:301041)
- ZEB2: Mowat-Wilson syndrome due to a ZEB2 point mutation (ORPHA:261552, occasional); Mowat-Wilson syndrome due to monosomy 2q22 (ORPHA:261537, occasional)
- ZIC2: Midline interhemispheric variant of holoprosencephaly (ORPHA:93926, occasional); Lobar holoprosencephaly (ORPHA:93924, very rare); Alobar holoprosencephaly (ORPHA:93925, occasional); 1 more
- ZMPSTE24: mandibuloacral dysplasia with type B lipodystrophy (OMIM:608612, 1/1); restrictive dermopathy 1 (OMIM:275210)
- ZNHIT3: PEHO syndrome (ORPHA:2836, frequent)
- ZPR1: growth restriction, hypoplastic kidneys, alopecia, and distinctive facies (OMIM:619321, 4/4)

Genes in whose patients this phenotype was looked for and not seen (2):
- MUSK : congenital myasthenic syndrome 9 (OMIM:616325, 0/1)
- ATP2A1 (ATPase sarcoplasmic/endoplasmic reticulum Ca2+ transporting 1): Brody myopathy (OMIM:601003, 0/5)
